# auxotrophy (uracil)

Organism: Nakaseomyces glabratus CBS 138
Source: Candida Genome Database phenotype annotations

Genes whose perturbation gives this phenotype (1):
- URA3 (orotidine-5'-phosphate decarboxylase): null, haploid, classical genetics PMID:10049916; unspecified, haploid, classical genetics PMID:8181748

Parent terms: is a auxotrophy
